microRNA set: ribosome binding
Species: Mus musculus
Database: miEAA, miRPathDB GO Molecular function mature

microRNAs (4):
mmu-miR-1839-5p mmu-miR-196a-5p mmu-miR-196b-5p mmu-miR-331-5p
